Organism: Homo sapiens
Source: Enrichr library Rummagene transcription factors
Set type: gene sets mined from supplementary tables of open-access papers
Resource: https://rummagene.com/

Genes (22):
ARHGEF16, ATG13, BRPF1, CROCC, CWH43, EAPP, EEIG1, ESRP1, EXOSC8, GARS1, KDM8, KIAA0586, MREG, NUCKS1, PERM1, RSBN1, SETD1A, SFSWAP, SLC39A13, SMARCD2, UBB, WDR74

Gene set: PMC8709578-elife-69843-supp3.xlsx-ERα HSF1 Ctr Vs input-Nearest Ensembl HSF1
Study: PMC8709578
